Organism: Homo sapiens
Source: Harmonizome dataset COMPARTMENTS Text-mining Protein Localization Evidence Scores
Set type: cellular component
Association: protein-cellular component associations from automated text-mining of biomedical literature
Measurement: association by text-mining

Genes (25):
WAC, NAP1L1, BAZ1A, SMARCA5, LGALS4, H2AC20, H2AC18, H2AC19, CDA, H2AC17, H2AC14, H2AJ, H2AC7, H2AC12, H2AC11, MACROH2A2, H2AC4, H2AC8, H2AZ2, H2AB1, H2AB2, MACROH2A1, SMARCA2, SMARCA4, HMGB1

Gene set: acf complex
An ISWI complex that contains an ATPase subunit of the ISWI family (SNF2H in mammals, Isw2 in S. cerevisiae), an ACF1 homolog, and generally no other subunits, though Xenopus is an exception with a third non-conserved subunit. ACF plays roles in regulation of RNA polymerase II transcription and in DNA replication and repair. (Gene Ontology, GO_0016590)
